Organism: Homo sapiens
Source: ChEA3 tissue library, breast
Content: genes co-expressed with the factor in samples of this tissue

Co-expressed genes (300):
USF3, ATAD2B, HELZ, ARID2, MCM9, ALMS1, BIRC6, INO80D, ATXN7, ELK4, MED13, MGA, PHC3, USP15, ZBTB37, HERC1, MBD5, PRR14L, ZBED6, CCSER1, STX17, DMXL2, MAP3K2, CREB1, DICER1,
UBN2, MTRNR2L8, ELF2, ZNF460, XRN1, MBNL3, CEP350, TMED8, PSMD10P1, USP37, VPS13B, USP3, ERCC6L2, USP34, CEP192, ASH1L, ZNF254, SPICE1, LRRC37A15P, EPS15, RANBP17, WDR7, ATXN1, SMG1P3, SMG1,
NSD1, RP11-95J11.1, SCAF8, FBXL4, WDFY3, ZNF407, DDX6, SP3, LRBA, MTRNR2L6, USP6NL, SETX, RBM12B, RALGAPA1, JARID2, MARCHF1, GAN, MDM4, KDM3A, AC092881.1, HAPSTR1, PTBP3, SETMAR, FRYL, RAB11FIP1P1,
ZMYM2, ZBTB11, DGKH, RP11-453N18.1, SMG1P4, ZNF124, TIGD1, AGO1, H2BC7, PPM1A, ZNF451, CHD6, RP11-274B21.1, TBC1D5, RO60, DYRK1A, RP11-767L7.1, REV3L, LRRC37A16P, SPOPL, VCPIP1, TLK2, LATS1, RP11-392O18.2, PPM1L,
JAK2, GDAP2, LMBR1, TOGARAM1, ZNF564, MOB1A, ZNF624, TRPM7, MTRNR2L12, HIPK1, CTD-2339M3.1, NRIP1, BAGE2, SMG1P1, PTPN4, TMEM64, HIVEP1, THADA, ZBTB24, SNX29, AP1G1, ZNF148, NCOA3, NFAT5, NOTCH2NLA,
SACK1B, GAPVD1, MEGF11, ERV3-1, ZSWIM5, RP5-1049G16.4, DMXL1, DENND4A, APPBP2, PLCH1, TANC2, RP11-506H20.2, LHX4, BRIP1, ZNF33A, SECISBP2, ATG2B, PHLPP2, RNF169, TULP4, BRWD1, SP1, MTRNR2L1, KIAA0825, DENND4C,
MON2, ZNF597, PARD6B, REST, RAB33B, ZNF708, METTL25, SNX27, GLCCI1, RP11-3K24.3, CNOT4, RP11-252A24.2, WWOX, SIN3A, ARMC8, RIF1, ZNF484, UBR3, NBEAL1, ATXN7L1, ZC3H11A, BPTF, SLC2A3P4, FAM106DP, RABGAP1L,
VPS13A, B3GALT2, ZNF267, ALG10B, BRCA2, TET3, ZNF518A, CTNND2, NR2C2, PATJ, USP32, ZNF429, STYX, H2AC16, ATF7IP2, EPHA6, SYTL2, SLC37A1, KDM5B, PCDHA11, ZNF510, TAS2R64P, BTBD7, ZNF33B, GFRA1,
MTRNR2L10, FAM117B, ZNF718, SHPRH, DEPDC5, TAOK1, SPECC1, INPP4B, TAS2R13, AGO2, CHD8, SYNE2, TMEM170B, ARMH4, ZNF808, RBAK, CCNT2, SMAD2, CCDC83, ACVR2B, INTS2, ZNF625, NAPG, NIN, GNA14,
ZNF480, SLC16A6P1, ATF7IP, ZBTB14, ZNF217, TAS2R18P, MXD1, ZNF91, TTC5, SCAF11, PUS7L, FNIP1, RFX3, ASXL2, GNA13, SYTL5, TRIQK, ZFX, PPM1D, CCDC171, ZNF641, STAM2, OR2D2, GPR18, KCNMB2,
GABPB1, DCUN1D1, B4GALNT2, GEN1, SIX4, STAG1, KLHL28, ZNF81, ZNF107, RP11-311B14.1, HSPD1P11, CLOCK, TAF1, EEF1A1P27, RBBP4P2, MYO5C, GRHL2, ZBTB34, LINC00680, PDS5B, ZFP62, ZDHHC20, AC097721.1, LIN54, SBNO1,
ZNF260, RXFP3, CACYBPP1, ATR, LILRA1, SSH2, LRRC37A6P, SIGLEC7, GCNT7, VPS13D, MED12L, RPS6KB1, MTCO3P29, PLCB1, OR52K3P, RC3H1, RP11-15E18.5, ZNF507, DSCAM, NCOA1, SST, UBXN2B, RP11-558F24.2, MAP4K3, LCOR

Transcription factor: TET2 (tet methylcytosine dioxygenase 2)
